Organism: Homo sapiens
Source: Harmonizome dataset TISSUES Text-mining Tissue Protein Expression Evidence Scores
Set type: tissue
Association: protein-tissue associations from automated text-mining of biomedical literature
Measurement: association by text-mining

Genes (12):
TNNI3, HGF, FN1, MFGE8, CDH1, LPO, TFPI, CTNNB1, TGFB1, MET, SEBOX, MUC1

Set: rectal adenocarcinoma cell line
